MP:0006082 CNS inflammation
Mus musculus, Enrichr library MGI Mammalian Phenotype 2017

Set type: genes associated with a phenotype

Genes (16):
- Galc (galactosylceramidase)
- Hexb (hexosaminidase B)
- Cxcl10 (C-X-C motif chemokine ligand 10)
- HLA-A
- Aire (autoimmune regulator)
- Fasl (Fas ligand)
- Als2 (alsin Rho guanine nucleotide exchange factor)
- Fas (Fas cell surface death receptor)
- Rnf128 (ring finger protein 128)
- Tbx21 (T-box 21)
- Sh3bp2 (SH3-domain binding protein 2)
- Sumf1 (sulfatase modifying factor 1)
- Il4 (interleukin 4)
- Ifnb1 (interferon beta 1, fibroblast)
- Sytl1 (synaptotagmin-like 1)
- Ptprc (protein tyrosine phosphatase receptor type C)
